Organism: Homo sapiens
Source: Probes & Drugs

Targets (12):
- HDAC8 (histone deacetylase 8): biochemical pActivity 4.98
- HDAC3 (histone deacetylase 3): biochemical pActivity 7.85
- HDA106: biochemical pActivity 6.96
- HDAC5 (histone deacetylase 5): cellular pActivity 6.37
- HDAC6 (histone deacetylase 6): cellular pActivity 6.37
- HDAC9 (histone deacetylase 9): cellular pActivity 6.37
- HDAC1 (histone deacetylase 1): biochemical pActivity 8.04
- HDAC4 (histone deacetylase 4): cellular pActivity 6.37
- HDAC11 (histone deacetylase 11): cellular pActivity 6.37
- HDAC2 (histone deacetylase 2): biochemical pActivity 8.0
- HDAC7 (histone deacetylase 7): cellular pActivity 6.37
- HDAC10 (histone deacetylase 10): cellular pActivity 6.37

Compound: HC Toxin
